Organism: Homo sapiens
Source: DGIdb

Targets (7):
- BLM (BLM RecQ like helicase): DTC
- CASP1 (caspase 1): DTC
- CDC25B (cell division cycle 25B): DTC
- CYP3A4 (cytochrome P450 family 3 subfamily A member 4): DTC
- MAPT (microtubule associated protein tau): DTC
- TP53 (tumor protein p53): DTC
- YES1 (YES proto-oncogene 1, Src family tyrosine kinase): DTC

Compound: NSC-663284
